Relations of Homo sapiens MAT2A in curated interaction databases, through Pathway Commons

MAT2A interacts with AAR2 (BioGRID) [PMID 28515276]; ABCB7 (BioGRID) [PMID 26344197]; ACE2 (BioGRID) [PMID 36057605]; ACLY (BioGRID) [PMID 35831314]; ACP1 (BioGRID) [PMID 28675297]; ACSS2 (BioGRID) [PMID 26344197]; ACTB (IntAct/BioGRID) [PMID 26496610]; ACTR6 (IntAct) [PMID 17353931]; AIMP1 (BioGRID) [PMID 35831314]; AIMP2 (BioGRID) [PMID 35546148, 35831314]; ANG (IntAct) [PMID 28777577]; AP2M1 (BioGRID) [PMID 35831314]; ARF6 (IntAct) [PMID 17353931]; ARHGAP21 (BioGRID) [PMID 32203420]; ARHGAP23 (BioGRID) [PMID 32203420]; ARHGAP24 (BioGRID) [PMID 36168627]; ARHGAP25 (IntAct/BioGRID) [PMID 32203420]; ARMC8 (BioGRID) [PMID 29911972]; ASNS (BioGRID) [PMID 26344197]; ASXL1 (BioGRID) [PMID 36180891]; ASXL2 (BioGRID) [PMID 36180891]; ATF1 (BioGRID) [PMID 25192599]; ATG16L1 (BioGRID) [PMID 30196744]; BAP1 (BioGRID) [PMID 35446349]; BCL2 (BioGRID) [PMID 26416353].
MAT2A interacts with BIRC3 (BioGRID) [PMID 30948266]; BMX (IntAct/BioGRID) [PMID 32707033]; BOD1 (IntAct) [PMID 32814053]; BRD4 (BioGRID) [PMID 31239290, 32416067]; CAMK1G (IntAct) [PMID 32814053]; CANX (IntAct/BioGRID) [PMID 29568061]; CAP1 (BioGRID) [PMID 35831314]; CAPN1 (BioGRID) [PMID 35831314]; CAPNS1 (BioGRID) [PMID 22863883]; CCDC141 (IntAct) [PMID 32814053]; CCNF (BioGRID) [PMID 36114006]; CCT2 (BioGRID) [PMID 35831314]; CCT5 (BioGRID) [PMID 35831314]; CCT6A (BioGRID) [PMID 35831314]; CCT8 (BioGRID) [PMID 35831314]; CDC25B (BioGRID) [PMID 28675297]; CDC42 (IntAct/BioGRID) [PMID 31980649]; CFTR (IntAct/BioGRID) [PMID 26618866, 29924966, 36012204]; CHMP4C (BioGRID) [PMID 31586073]; CIT (BioGRID) [PMID 31586073]; COPS5 (IntAct/BioGRID) [PMID 21145461, 31950832]; CRLF3 (IntAct) [PMID 32814053]; CSNK1A1 (BioGRID) [PMID 27684187]; CSTB (BioGRID) [PMID 22939629]; CTNNA1 (BioGRID) [PMID 35831314].
MAT2A interacts with CUL2 (BioGRID) [PMID 35831314]; CUL3 (IntAct/BioGRID) [PMID 21145461, 27213918]; CYLD (BioGRID) [PMID 27591049]; DDX5 (BioGRID) [PMID 35831314]; DDX6 (BioGRID) [PMID 35831314]; DFFA (BioGRID) [PMID 22863883]; DHX15 (BioGRID) [PMID 35831314]; DLD (IntAct/BioGRID) [PMID 29128334]; DNM1L (IntAct/BioGRID) [PMID 29128334, 35831314]; DOCK3 (BioGRID) [PMID 32203420]; DPYSL2 (BioGRID) [PMID 35831314]; DSCAM (IntAct) [PMID 35914814]; DUSP1 (BioGRID) [PMID 28675297]; DUSP6 (IntAct/BioGRID) [PMID 28675297, 31980649]; E2F1 (BIND) [PMID 12808131]; EEF1E1 (BioGRID) [PMID 35831314]; EEF2 (BioGRID) [PMID 22863883]; EFTUD2 (BioGRID) [PMID 28515276]; EIF4A1 (BioGRID) [PMID 35831314]; ELAVL1 (BioGRID) [PMID 19322201]; ELOC (BioGRID) [PMID 35831314]; EPRS1 (BioGRID) [PMID 35831314]; ERO1A (BioGRID) [PMID 35831314]; EZH2 (BioGRID) [PMID 36517590]; FAM117B (IntAct) [PMID 32814053].
MAT2A interacts with FASN (BioGRID) [PMID 35831314]; FBXO6 (BioGRID) [PMID 22268729]; FBXO7 (BioGRID) [PMID 35831314]; FGF11 (BioGRID) [PMID 28027390]; FLNB (BioGRID) [PMID 35831314]; FLNC (BioGRID) [PMID 35831314]; FUS (BioGRID) [PMID 25192599]; FYN (IntAct/BioGRID) [PMID 31980649]; FZR1 (BioGRID) [PMID 33306668]; G6PD (BioGRID) [PMID 35831314]; GARS1 (BioGRID) [PMID 35831314]; GATA1 (IntAct) [PMID 32814053]; GRK5 (BioGRID) [PMID 22952844]; H3C1 (BioGRID) [PMID 26527279]; H3C10 (BioGRID) [PMID 26527279]; H3C11 (BioGRID) [PMID 26527279]; H3C12 (BioGRID) [PMID 26527279]; H3C2 (BioGRID) [PMID 26527279]; H3C3 (BioGRID) [PMID 26527279]; H3C4 (BioGRID) [PMID 26527279]; H3C6 (BioGRID) [PMID 26527279]; H3C7 (BioGRID) [PMID 26527279]; H3C8 (BioGRID) [PMID 26527279]; HGS (BioGRID) [PMID 19019082]; HNF4A (BIND) [PMID 14988562].
MAT2A interacts with HNRNPH1 (BioGRID) [PMID 35831314]; HNRNPH3 (BioGRID) [PMID 35831314]; HNRNPK (BioGRID) [PMID 35831314]; HNRNPM (BioGRID) [PMID 35831314]; HSD17B10 (IntAct/BioGRID) [PMID 29128334, 35831314]; HSPA1A (BioGRID) [PMID 32687490, 35831314]; HSPA1B (BioGRID) [PMID 32687490, 35831314]; HSPA2 (BioGRID) [PMID 35831314]; HSPA4 (BioGRID) [PMID 33961781]; HSPA7 (BioGRID) [PMID 32687490, 35831314]; HSPA8 (BioGRID) [PMID 32687490]; HSPA9 (BioGRID) [PMID 35831314]; IFI16 (IntAct/BioGRID) [PMID 25665578, 31665637]; IFI35 (IntAct) [PMID 32814053]; IKBKE (IntAct) [PMID 17353931]; INS (BioGRID) [PMID 32457219]; KARS1 (BioGRID) [PMID 35831314]; KAT6A (BioGRID) [PMID 36180891]; KCTD13 (IntAct) [PMID 32814053]; KLF15 (IntAct) [PMID 32814053]; KRT18 (BioGRID) [PMID 35831314]; LARS1 (BioGRID) [PMID 35831314]; LCK (IntAct/BioGRID) [PMID 31980649]; LEMD3 (BioGRID) [PMID 35831314]; LRRK2 (IntAct) [PMID 31046837].
MAT2A interacts with MAGEF1 (BioGRID) [PMID 29225034]; MAP1B (BioGRID) [PMID 35777956]; MAP1LC3A (IntAct) [PMID 20562859]; MAPT (IntAct) [PMID 35063084]; MARS1 (BioGRID) [PMID 35831314]; MAT1A (IntAct/BioGRID) [PMID 22939629, 26186194, 28514442, 32296183, 33961781]; MAT2B (IntAct/BioGRID/HPRD) [PMID 12671891, 21516116, 22863883, 25416956, 26186194, 26344197 and 4 more]; MAX (BIND) [PMID 12808131]; MCF2L2 (BioGRID) [PMID 32203420]; MCM2 (BioGRID) [PMID 25963833]; MEPCE (BioGRID) [PMID 29845934]; MSN (BioGRID) [PMID 35831314]; MT2A (IntAct) [PMID 32814053]; MTHFD1 (BioGRID) [PMID 22863883]; MYC (BIND/BioGRID) [PMID 12808131, 29467282]; MYLK4 (IntAct/BioGRID) [PMID 32707033]; NMD3 (BioGRID) [PMID 26344197]; NR2C2 (BioGRID) [PMID 30463901]; NT5DC3 (BioGRID) [PMID 35831314]; NTRK1 (BioGRID) [PMID 25921289]; NUDC (BioGRID) [PMID 35831314]; OGT (BioGRID) [PMID 32994395]; OTULIN (BioGRID) [PMID 36398858]; PABPC1 (BioGRID) [PMID 35831314]; PABPC4 (BioGRID) [PMID 35831314].
MAT2A interacts with PAGE4 (BioGRID) [PMID 32698014]; PARP1 (BioGRID) [PMID 35013556]; PEBP1 (IntAct/BioGRID) [PMID 31980649]; PELO (IntAct) [PMID 32814053]; PHB1 (BioGRID) [PMID 27025967]; PIH1D1 (BioGRID) [PMID 28515276]; PLEKHA4 (BioGRID) [PMID 31091453]; PLEKHG4B (BioGRID) [PMID 32203420]; PLEKHG7 (IntAct/BioGRID) [PMID 32203420]; PRC1 (IntAct/BioGRID) [PMID 32296183]; PRDX3 (BioGRID) [PMID 35831314]; PRKAB1 (IntAct) [PMID 17353931]; PRKAB2 (IntAct) [PMID 32814053]; PRKAR1A (BioGRID) [PMID 35831314]; PRKN (IntAct/BioGRID) [PMID 25959826, 32929329, 35256949, 35509820, 35987950]; PRNP (IntAct/BioGRID) [PMID 29791485]; PSMA4 (BioGRID) [PMID 35831314]; PSMA7 (BioGRID) [PMID 35831314]; PSMB1 (BioGRID) [PMID 35831314]; PSMB5 (BioGRID) [PMID 35831314]; PTK6 (IntAct/BioGRID) [PMID 31980649]; PTPN12 (IntAct/BioGRID) [PMID 31980649]; PTPRR (IntAct/BioGRID) [PMID 31980649]; QARS1 (BioGRID) [PMID 35831314]; RBM11 (IntAct) [PMID 32814053].
MAT2A interacts with RBM39 (BioGRID) [PMID 28302793]; RBX1 (BioGRID) [PMID 35831314]; RECQL4 (BioGRID) [PMID 29229926]; RNF7 (BioGRID) [PMID 35831314]; RPLP0P6 (BioGRID) [PMID 22939629]; RPS3 (BioGRID) [PMID 22939629]; RPS3A (BioGRID) [PMID 22939629]; RYBP (IntAct) [PMID 32814053]; SAP18 (IntAct) [PMID 17353931]; SAR1B (BioGRID) [PMID 35271311]; SDHA (IntAct/BioGRID) [PMID 29128334]; SDHB (BioGRID) [PMID 26344197]; SH3GL3 (IntAct/BioGRID) [PMID 31980649]; SLC33A1 (IntAct/BioGRID) [PMID 26496610]; SLC3A2 (IntAct) [PMID 32814053]; SMURF1 (BioGRID) [PMID 23184937]; SNAI1 (BioGRID) [PMID 29331416]; SNW1 (IntAct) [PMID 32814053]; SOD1 (IntAct/BioGRID) [PMID 29128334]; SPATA24 (IntAct) [PMID 32814053]; SPRTN (BioGRID) [PMID 33567341]; SQSTM1 (BioGRID) [PMID 33545068]; SSB (BioGRID) [PMID 35831314]; STIP1 (BioGRID) [PMID 33239621]; TAF1 (BIND) [PMID 12808131].
MAT2A interacts with TMEM213 (BioGRID) [PMID 25416956]; TMEM237 (BioGRID) [PMID 35831314]; TRAF6 (IntAct) [PMID 17353931]; TRIM24 (IntAct/BioGRID) [PMID 24981860]; TRIM25 (BioGRID) [PMID 29117863]; TRIM67 (BioGRID) [PMID 36215168]; TUBA1A (BioGRID) [PMID 22863883]; TUBB (BioGRID) [PMID 26344197]; TUFM (BioGRID) [PMID 35831314]; UBA1 (BioGRID) [PMID 35831314]; UBE2I (BioGRID) [PMID 26416353]; UBE2M (BioGRID) [PMID 28581483]; UBE2O (BioGRID) [PMID 36273042]; UFL1 (BioGRID) [PMID 32807901]; UGDH (BioGRID) [PMID 22863883]; URI1 (BioGRID) [PMID 27780869]; VCP (BioGRID) [PMID 35271311]; VCPIP1 (BioGRID) [PMID 35729157]; VCPKMT (BioGRID) [PMID 23349634]; VIRMA (BioGRID) [PMID 29507755]; WDR5 (BioGRID) [PMID 33022573]; XPO1 (BioGRID) [PMID 26344197]; YAF2 (BioGRID) [PMID 27684187]; ZMYM6 (IntAct) [PMID 32814053]; ZRANB1 (BioGRID) [PMID 35944360].
MAT2A is in a complex with MAT2B (IntAct/CORUM) [PMID 14681455, 25075345].